# erythrocyte differentiation (GO:0030218)

Organism: Danio rerio
Source: FishEnrichr library GO Biological Process 2018
Set type: genes annotated to a Gene Ontology biological process

Genes (51):
gata1a, slc48a1b, numbl, rplp1, hdac9b, klf17, tp53, jak3, sec23b, tet2, zfpm1, actr2b, gata2a, slc25a38b, vhl, rpl27, gfi1b, tal1, epc2, fgf21, rps19, chd7, etv7, rasa3, jak2b,
slc25a37, tfr1a, ash2l, lpar3, epb41b, numb, rps14, slc25a38a, smarca1, snx3, slc4a1a, phf8, prdm15, rpl35, abcc5, bty, akap10, kdm6bb, cdc73, sptb, melk, tbx16, spi1b, gfi1aa, lmo2,
jak2a
